Organism: Homo sapiens
Source: Harmonizome dataset COMPARTMENTS Text-mining Protein Localization Evidence Scores
Set type: cellular component
Association: protein-cellular component associations from automated text-mining of biomedical literature
Measurement: association by text-mining

Genes (113):
CASR, PTH, CARS1, NPSR1, ANLN, PTHLH, GPRC6A, ACKR5, VDR, SEPTIN5, ECT2, GRM1, FMN1, LPAR5, MYL12A, STK38, ARHGEF11, FGF23, CARS2, RNF19A, CDC14A, CALB2, TJP1, CYP27B1, TRPC1,
GPR84, CXADR, FLNA, STC1, KCNJ16, PIGN, FFAR4, RGS4, EXOC1, MYLK3, PLK1, TBL1X, RACGAP1, AQP2, PSTPIP1, CALCA, MAPK14, MYLK, TBL1Y, EVL, CALB1, ALX1, KL, KCNJ10, CA3,
MEN1, PLEKHG6, GNAQ, GAST, NFAT5, KAZN, TJP3, WIPF1, PIK3CB, VPS41, TRIP10, CALM3, CALM2, CALM1, SLC25A3, CA2, TRPV5, PVALB, TJP2, CDC42, FFAR2, GPR119, TNF, BCAP31, RHOD,
CGN, EXOSC8, STAMBP, GCM2, GARS1, MYH2, BGLAP, LRG1, KIF14, IVL, PRKCD, F2, KRT4, CAV1, ROCK2, EXOC7, KMT2E, SLC25A16, MGAM, CDK1, CHKA, ALPG, ALPL, ALPP, SPP1,
PLCG1, SEPTIN7, FMNL1, HBG1, AKT1, WAS, METAP1, CYP24A1, ARHGEF1, CDH1, OCLN, TRPM5, ARHGEF2

Gene set: actomyosin contractile ring
A cytoskeletal structure composed of actin filaments and myosin that forms beneath the plasma membrane of many cells, including animal cells and yeast cells, in a plane perpendicular to the axis of the spindle, i.e. the cell division plane. Ring contraction is associated with centripetal growth of the membrane that divides the cytoplasm of the two daughter cells. In animal cells, the contractile ring is located inside the plasma membrane at the location of the cleavage furrow. In budding fungal cells, e.g. mitotic S. cerevisiae cells, the contractile ring forms beneath the plasma membrane at the mother-bud neck before mitosis. (Gene Ontology, GO_0005826)
